# Y-form DNA binding

Organism: Dictyostelium discoideum
Source: Gene Ontology annotations
Aspect: molecular function
Evidence codes: IBA biological aspect of ancestor

Binding to a DNA segment shaped like a Y. This shape occurs when DNA contains a region of paired double-stranded DNA on one end and a region of unpaired DNA strands on the opposite end.

Genes annotated directly (1):
- DDB_G0284731 (hypothetical protein): enables, IBA

Identifier: GO:0000403
Synonyms: splayed Y-form DNA binding
Parent terms: is a DNA secondary structure binding
